# NUP153 (nucleoporin 153) (part 2 of 2)

Organism: Homo sapiens
Source: GTRD 20.06
Method: at least one ChIP-seq meta-cluster of the factor in the promoter, -1000 to +100 bp from the transcription start site

Bound genes, continued:
KANSL3, KAT5, KAT6A, KAT6B, KAT8, KBTBD3, KBTBD6, KBTBD6-DT, KBTBD7, KCND2, KCNH1, KCNH4, KCNIP2-AS1, KCNK1, KCNN3, KCTD13, KCTD2, KCTD20, KCTD21, KCTD7, KDM1A, KDM2A, KDM3B, KDM4B, KDSR,
KEAP1, KIAA0232, KIAA0319L, KIAA0586, KIAA1217, KIF20A, KIF21A, KIF2C, KIFAP3, KIFBP, KIFC1, KIFC3, KLF11, KLF16, KLF7, KLHDC10, KLHDC2, KLHDC3, KLHL17, KLHL22, KLHL25, KLHL28, KLK2, KLRC4, KMT2C,
KMT5A, KNL1, KPNA6, KPNB1, KPNB1-DT, KRAS, KRT18, KRT8, KRT8P19, KRTAP5-5, KSR1, KYAT1, LACTB, LAMP1, LAMTOR2, LAMTOR4, LAMTOR5, LAMTOR5-AS1, LARP1, LARP4, LARS1, LARS2, LBR, LCORL, LDAH,
LDLR, LENG9, LERFS, LETM1, LGALS8, LGI4, LGR6, LIN54, LINC00467, LINC00515, LINC00574, LINC00613, LINC00662, LINC00710, LINC00858, LINC00881, LINC00886, LINC00896, LINC00964, LINC01124, LINC01126, LINC01134, LINC01144, LINC01234, LINC01270,
LINC01347, LINC01353, LINC01391, LINC01409, LINC01547, LINC01558, LINC01569, LINC01572, LINC01623, LINC01635, LINC01816, LINC01825, LINC01873, LINC01970, LINC02068, LINC02166, LINC02288, LINC02318, LINC02356, LINC02569, LINC02608, LINC02709, LINC02733, LINC02739, LINC02789,
LINC02800, LINC02891, LINC02901, LINC02985, LINC02987, LINC03011, LINS1, LLGL2, LMAN2, LMBR1L, LMBRD1, LMBRD2, LMLN, LMNB2, LMTK2, LNC-LBCS, LOC100131011, LOC100505942, LOC100506235, LOC100507250, LOC101927572, LOC101929408, LOC102723324, LOC102723831, LOC105373418,
LOC105373888, LOC105375743, LOC105376292, LOC105377134, LOC105379327, LOC107984948, LOC112267969, LOC124900228, LOC124900372, LOC124900430, LOC124900440, LOC124902081, LOC124902453, LOC124902769, LOC124904154, LOC124904478, LOC124904522, LOC124904795, LOC124905166, LOC124905173, LOC124906892, LOC646804, LPCAT3, LPIN3, LRCH4,
LRIG2, LRP10, LRR1, LRRC28, LRRC37A3, LRRC49, LRRC51, LRRC71, LRRC8A, LRRFIP2, LSM11, LSM2, LSS, LTA4H, LTBP3, LTBP4, LTN1, LUC7L2, LUC7L3, LYL1, LYPD6B, LYPLAL1, LYPLAL1-DT, LYSMD1, LYST,
LZTR1, MACC1, MACF1, MACIR, MAEA, MAFA, MAGT1, MAML1, MAN2C1, MANBAL, MAP3K10, MAP3K11, MAP3K4, MAP3K7, MAP4, MAP4K2, MAP4K3, MAPK1, MAPK14, MAPK1IP1L, MAPK6, MAPK8, MAPKBP1, MARCHF1, MARCHF2,
MARCHF6, MARCHF7, MARF1, MASP1, MAST1, MAST2, MAT2A, MATN1-AS1, MAZ, MBOAT2, MBOAT7, MBTPS1, MC1R, MCFD2, MCM3AP, MCM8-AS1, MCRS1, MDC1, MDH1, MDM4, MDP1, MEA1, MEAF6, MED13, MED16,
MED18, MED19, MED20, MED23, MED25, MED6, MEF2C, MEF2C-AS1, MEGF8, MEN1, MEST, METAP1D, METAP2, Metazoa_SRP, METTL1, METTL16, METTL23, METTL25, METTL2B, METTL3, MEX3B, MFN2, MFSD8, MGAT1, MIA3,
MIAT, MIB1, MIB2, MICOS10-DT, MICU1, MIER1, MIER2, MINCR, MIOS, MIR1231, MIR1245A, MIR145, MIR1538, MIR193BHG, MIR3124, MIR3143, MIR3668, MIR3688-2, MIR4422HG, MIR4477A, MIR4512, MIR4521, MIR4716, MIR4727, MIR5087,
MIR5696, MIR570, MIR5708, MIR6781, MIR762HG, MIR7845, MIR7974, MITD1, MKNK2, MKRN2, MKRN3, MLEC, MLH1, MMAB, MMACHC, MMADHC, MMUT, MOCS3, MON1A, MON2, MORF4L1, MORN1, MOV10, MPLKIP, MPP1,
MPZ, MR1, MRFAP1, MRGPRG-AS1, MRPL11, MRPL14, MRPL16, MRPL20-AS1, MRPL21, MRPL27, MRPL28, MRPL30, MRPL35, MRPL38, MRPL40, MRPL45, MRPL55, MRPS14, MRPS15, MRPS18C, MRPS2, MRPS23, MRPS28, MRPS31, MRTO4,
MS4A14, MSANTD3, MSH4, MST1, MST1L, MSTO1, MSX1, MT-CO1, MT-RNR2, MT-TQ, MT-TV, MT-TW, MTA2, MTCH1, MTCH2, MTCL2, MTCO3P12, MTCO3P39, MTF2, MTFMT, MTFR1L, MTFR2, MTG1, MTG2, MTHFS,
MTIF2, MTMR4, MTMR9, MTMR9LP, MTNAP1, MTOR, MTRES1, MTRF1L, MTSS2, MTTP, MTX1, MUC1, MUTYH, MVB12A, MVK, MXD1, MYBPHL, MYC, MYDGF, MYH7B, MYL11, MYL5, MYL6B, MYLK3, MYO1D,
MYO3B-AS1, MYO5C, MYO9A, MYO9B, MYOM1, MYORG, MYRFL, N4BP1, NAA11, NABP2, NADK, NAPA, NARS1, NARS2, NAT1, NBN, NBPF1, NCAPD3, NCAPG, NCDN, NCEH1, NCKAP1L, NCLN, NCOA7, NDC1,
NDE1, NDST2, NDUFA11, NDUFA5, NDUFA9, NDUFAF3, NDUFAF4, NDUFB2, NDUFB3, NDUFB7, NDUFS7, NEB, NECAB3, NECAP2, NEK2, NEK2-DT, NELFE, NEU1, NFAT5, NFATC2IP, NFE2, NFE2L2, NFE4, NFIA, NFKBIB,
NFKBIE, NFYC, NHP2, NIBAN1, NKAPD1, NKIRAS1, NKTR, NME4, NMRAL1, NMT1, NOL11, NOL4L, NOL7, NOL8, NOL9, NOP10, NOP58, NOS3, NOSIP, NOXA1, NPHP1, NPLOC4, NQO1-AS1, NR1H3, NR2C2AP,
NR2F6, NRBP2, NRF1, NSD2, NSD3, NSFL1C, NSL1, NSMAF, NSUN2, NT5C, NTHL1, NUB1, NUBP2, NUCKS1, NUDT13, NUDT16, NUDT16-DT, NUDT16L1, NUDT21, NUF2, NUMA1, NUP107, NUP133, NUP155, NUP205,
NUP214, NUP42, NUP54, NUP85, NUSAP1, NUTM1, NVL, NYAP1, OAZ1, OBSL1, OCEL1, OCLM, ODAD4, ODR4, OGA, OIP5, OLA1, OMA1, OPA1, OR14I1, ORC1, ORC2, ORC6, ORMDL3, OS9,
OSBP2, OSBPL3, OTUB1, P3H1, PA2G4, PAAF1, PABPC1, PABPN1, PACC1, PACRG, PAFAH1B3, PAFAH2, PAIP2, PAK1, PAK4, PALB2, PALM, PAN2, PAQR3, PARD6A, PARK7, PARP3, PARS2, PAX6, PAXBP1,
PBLD, PBX1, PCBD2, PCBP1-AS1, PCBP2, PCDH12, PCF11, PCGF5, PCK2, PCLAF, PCM1, PCNA, PCNX2, PCNX3, PCSK7, PCYT1A, PDAP1, PDC, PDCD6, PDCD6IP, PDCL3P6, PDE4A, PDE7B-AS1, PDIA4, PDIK1L,
PDRG1, PDSS1, PDXK, PEF1, PELI1, PER1, PER3, PES1, PEX1, PEX11B, PEX16, PEX2, PEX5L-AS2, PFDN5, PFDN6, PGAP3, PGBD2, PHACTR2, PHB2, PHC2, PHETA1, PHF13, PHF19, PHF23, PHF5A,
PHF8, PHKB, PHKG2, PHTF1, PHTF2, PHYHIP, PI4KA, PI4KB, PIAS3, PICK1, PIERCE1, PIGB, PIGC, PIGU, PIGV, PIH1D1, PIH1D2, PIK3AP1, PIM1, PIM3, PIP5KL1, PIR, PITPNM3, PJA2, PKD1L2,
PKHD1-AS1, PKM, PKN1, PLA2G15, PLA2G6, PLAUR, PLCD1, PLD1, PLEC, PLEKHB2, PLEKHG2, PLEKHG4, PLEKHG5, PLEKHH3, PLIN3, PLK3, PLOD1, PLPBP, PLPPR2, PLS1, PLSCR2, PMVK, PNISR, PNPLA8, PNPT1,
PNRC2, POC5, POFUT3, POFUT4, POGK, POLD2, POLE3, POLH, POLM, POLR1A, POLR1G, POLR1H, POLR1HASP, POLR2J3-UPK3BL2, POLR2J4, POLR3A, POLR3E, POLR3F, POM121, POP4, POP5, POR, POT1, POU2F1, PPA1,
PPARD, PPDPF, PPFIA3, PPIB, PPIH, PPIL2, PPIP5K2, PPM1F, PPOX, PPP1R12A, PPP1R12B, PPP1R12C, PPP1R13L, PPP1R14A, PPP1R14B, PPP1R15A, PPP1R18, PPP1R35, PPP1R3B, PPP1R3E, PPP1R42, PPP1R8, PPP2CA, PPP2R1A, PPP2R2A,
PPP2R3A, PPP2R3C, PPP2R5A, PPP2R5B, PPP2R5D, PPP4R1, PPP5D1P, PPP6C, PPP6R2, PPP6R3, PPT1, PPWD1, PQBP1, PRADC1, PRAME, PRAME-AS, PRCC, PRDX5, PREX2, PRIM1, PRKAB1, PRKAB2, PRKACA, PRKACB, PRKAG1,
PRKAG2-AS2, PRKCZ, PRKN, PRKRIP1, PRMT1, PRMT5, PRMT5-DT, PRO1804, PRORP, PRPF18, PRPF38A, PRPF40B, PRPF6, PRPSAP1, PRR13, PRR3, PRRC2A, PRRC2C, PRRG2, PRSS12, PRSS16, PRXL2B, PSAP, PSENEN, PSMA1,
PSMA7, PSMB5, PSMB7, PSMD11, PSMD3, PSMD5, PSMD7, PSMD7-DT, PSMD8, PSME3, PSME3IP1, PSMF1, PSMG2, PSORS1C1, PSRC1, PTBP1, PTCD1, PTCD3, PTEN, PTGES2, PTGES2-DT, PTK2B, PTK6, PTK7, PTOV1,
PTP4A2, PTPN1, PTPN12, PTPN4, PTRHD1, PUM3, PURB, PUS10, PUS7, PXN, PXN-AS1, PXT1, PYCR2, PYM1, QARS1, QKI, QRICH1, QSOX1, QTGAL, RAB10, RAB11A, RAB13, RAB14, RAB18, RAB1A,
RAB37, RAB3A, RAB3D, RAB3IL1, RAB5A, RAB5C, RAB8A, RABEP1, RABEP2, RABGAP1, RABGAP1L, RABL3, RAC3, RAD23B, RAD54B, RAD54L, RAD9B, RADIL, RAE1, RAET1K, RAF1, RAG1, RALA, RANBP1, RANBP9,
RAP1GAP, RAP2B, RAPGEF1, RAPGEF2, RAPGEF3, RAPGEF5, RARS1, RASAL2, RASAL2-AS1, RASD1, RASGEF1C, RASSF1, RASSF1-AS1, RASSF5, RASSF6, RBBP4, RBBP5, RBBP6, RBFOX2, RBKS, RBM15B, RBM17, RBM27, RBM27-POU4F3, RBM28,
RBM34, RBM38, RBM45, RBM48, RBPJ, RBSN, RBX1, RC3H1, RC3H1-DT, RC3H2, RCC2, RCOR3, RDH10, REG4, REL, REPIN1, RER1, RERE, RFX1, RFX2, RGL1, RGR, RGS14, RGS18, RGS22,
RGS4, RGS6, RHBDD2, RHOBTB3, RHOC, RHOF, RHOT2, RIF1, RIMOC1, RINT1, RIOK2, RIPOR3, RITA1, RLF, RMND1, RMND5B, RMP24, RMRP, RN7SKP117, RN7SKP192, RN7SL296P, RN7SL521P, RN7SL57P, RNA5SP116, RNA5SP158,
RNA5SP162, RNA5SP324, RNA5SP369, RNA5SP465, RNA5SP79, RNASE4, RNASEH2C, RND2, RNF121, RNF123, RNF126, RNF141, RNF149, RNF168, RNF187, RNF207, RNF213, RNF216P1, RNF26, RNF34, RNF5, RNF8, RNPEP, RNPEPL1, RNPS1,
RNU4-1, RNU4ATAC, RNU4ATAC16P, RNU5A-8P, RNU5B-1, RNU5D-1, RNU5E-6P, RNU6-1, RNU6-1055P, RNU6-1093P, RNU6-1101P, RNU6-1160P, RNU6-1224P, RNU6-1271P, RNU6-144P, RNU6-424P, RNU6-559P, RNU6-731P, RNU6-9, RNU6-92P, RNU6ATAC, RNU7-1, RNU7-133P, RNU7-20P, RNU7-50P,
RNVU1-14, RNVU1-21, RNVU1-26, RNVU1-27, RNVU1-34, RNY1P9, RNY3P11, RNY4, RO60, ROPN1L, RORA-AS1, RP9P, RPA2, RPA3, RPIA, RPL10A, RPL10P15, RPL11, RPL13, RPL13AP12, RPL15, RPL17P38, RPL18A, RPL19, RPL22,
RPL23A, RPL26L1, RPL26L1-AS1, RPL27, RPL28, RPL32, RPL36, RPL37, RPL38, RPL41, RPL7, RPL7L1, RPL7P25, RPLP0, RPLP1, RPRD1A, RPRD2, RPS10, RPS10-NUDT3, RPS12, RPS14, RPS15, RPS15AP17, RPS16P4, RPS17,
RPS19, RPS20, RPS24, RPS26, RPS27A, RPS29, RPS3AP37, RPS6KA1, RPS6KA2, RPS6KB2, RPS8, RPSA, RPSAP34, RPUSD4, RRAS, RRBP1, RREB1, RRP1, RRP9, RSAD1, RSBN1, RSF1, RSPH1, RSPH1-DT, RSPRY1,
RSRP1, RSU1, RSU1P3, RTF1, RTN4R, RTRAF, RUFY1, RUMY1, RUMY2, RUSF1, RUVBL1, RUVBL2, RWDD1, RWDD2B, RWDD3, RWDD3-DT, RXRB, S100A11, S100A2, S100P, SACK1A, SACK1D, SAMD10, SAMD4B, SAMD8,
SAMTOR, SAP130, SAR1A, SARAF, SARS1, SART3, SAT1, SAT1-DT, SBDS, SBF2-AS1, SBNO2, SCAF1, SCAF11, SCAMP4, SCAND1, SCAP, SCARNA2, SCAT2, SCLT1, SCMH1, SCP2, SCRN2, SCRN3, SCYL1, SCYL3,
SDCCAG8, SDHAF3, SDHAF4, SDHAP1, SDHAP2, SDHB, SEC13, SEC14L1, SEC22B, SEC22C, SEC24C, SEC61A2, SECISBP2L, SEH1L, SELENOF, SELENOH, SEMA3B, SENP8, SEPTIN5, SEPTIN7P13, SERINC3, SERPINB1, SESN2, SESTD1, SET,
SETD2, SETD4, SETDB1, SF1, SF3A3, SF3B2, SF3B3, SF3B6, SFPQ, SFT2D1, SFT2D3, SGK1, SGMS1, SGO1, SH2B1, SH2D3C, SH3BP5L, SH3GL1, SHC1, SHOC2, SHPK, SIL1, SIMC1, SIN3A, SIN3B,
SINHCAFP3, SIRAL1, SIRT1, SIRT2, SIVA1, SKI, SKIC2, SKP1, SKP2, SLC12A9, SLC16A1, SLC16A3, SLC17A5, SLC20A2, SLC22A5, SLC25A1, SLC25A16, SLC25A23, SLC25A3, SLC25A32, SLC25A36, SLC25A39, SLC25A4, SLC25A44, SLC25A45,
SLC25A46, SLC25A51, SLC27A4, SLC27A5, SLC28A2-AS1, SLC29A1, SLC29A2, SLC29A3, SLC2A4, SLC2A9, SLC30A5, SLC30A6, SLC30A6-DT, SLC31A1, SLC35A5, SLC35B2, SLC35B4, SLC35D4, SLC35F5, SLC37A3, SLC38A10, SLC39A11, SLC39A13, SLC39A3, SLC39A7,
SLC39A8, SLC3A2, SLC43A3, SLC4A8, SLC6A12, SLC6A6, SLC71A2, SLC7A11, SLC7A6, SLC9A1, SLC9A6, SLC9C2, SLTM, SLX9, SMARCC1, SMARCC2, SMARCD3, SMC2, SMC4, SMC6, SMCO4, SMG1P3, SMG7, SMG7-AS1, SMIM12,
SMIM13, SMIM14, SMIM14-DT, SMIM19, SMIM7, SNAP23, SNAP29, SNAP91, SNAPC5, SNHG1, SNHG11, SNHG12, SNHG31, SNHG32, SNHG7, SNHG8, SNORA13, SNORA16A, SNORA24, SNORD101, SNORD118, SNORD25, SNORD26, SNORD3J, SNORD42B,
SNORD48, SNORD54, SNORD55, SNORD60, SNORD84, SNORD92, SNRNP35, SNRNP40, SNRNP70, SNRPB, SNRPD1, SNRPE, SNX1, SNX17, SNX18, SNX19, SNX2, SNX30, SNX30-DT, SOAT1, SOCS1, SOCS3, SOCS3-DT, SOD2, SON,
SORT1, SOX6, SP4, SP5, SP7, SPACA6, SPATA1, SPATA24, SPATC1L, SPDL1, SPHK1, SPIRE2, SPMIP8, SPRED2, SPRR2A, SPRTN, SPRY4, SPRYD3, SPSB3, SPTLC1, SPTLC2, SQSTM1, SRD5A1, SRF, SRGAP2,
SRGAP2C, SRGAP3, SRP9, SRRM1, SRRM2, SRRM2-AS1, SRRM5, SRSF1, SRSF10, SRSF3, SRSF4, SRSF7, SRXN1, SS18L1, SS18L2, SSBP1, SSBP4, ST3GAL2, ST3GAL5, ST6GALNAC2, STAG3, STARD10, STAT3, STAT5B, STAT6,
STATH, STK17A, STK40, STOM, STPG1, STPG2-AS1, STRN, STT3A, STT3A-AS1, STT3B, STUM, STX10, STX17, STX18, STX18-AS1, STX2, STX7, STXBP3, SUCO, SUFU, SUGCT, SUGP2, SUMF2, SUMO2, SUMO3,
SUN1, SUN2, SUPT4H1, SUPT5H, SUPV3L1, SWT1, SYCP2L, SYF2, SYMPK, SYP, SYTL2, SZRD1, TAB3, TACC1, TACC3, TADA1, TAF1C, TAF3, TAF6, TAF6L, TAL1, TANC1, TANK, TAOK1, TAOK3,
TARS3, TAS1R1, TATDN3, TAX1BP1, TBC1D10A, TBC1D10B, TBC1D17, TBC1D24, TBC1D31, TBC1D5, TBC1D8, TBC1D8-AS1, TBC1D9B, TBKBP1, TBL1X, TBL1XR1, TBX1, TBX18, TBX6, TBXA2R, TCAIM, TCF12, TCF19, TCF24, TCF3,
TCF7, TCFL5, TCHP, TCOF1, TCP10L, TCTN1, TCTN3, TECPR2, TEDC1, TEF, TELO2, Telomerase-vert, TENT2, TENT4B, TERC, TESK2, TET3, TEX10, TFB2M, TFE3, TFR2, TFRC, TGIF1, THAP2, THAP5,
THAP7, THAP7-AS1, THBS3, THOC1, TIMM10, TIMM10B, TIMM17A, TIMM17B, TIMM9, TIPARP, TIPE1, TIPRL, TJP3, TK2, TLCD1, TLR5, TM2D3, TM7SF2, TM7SF3, TM9SF4, TMA16, TMBIM1, TMBIM6, TMC6, TMCO6,
TMED1, TMED9, TMEM102, TMEM106A, TMEM115, TMEM116, TMEM120A, TMEM120B, TMEM127, TMEM129, TMEM14B, TMEM14B-DT, TMEM14C, TMEM167B, TMEM17, TMEM170A, TMEM183A, TMEM191A, TMEM191C, TMEM198, TMEM200B, TMEM201, TMEM205, TMEM208, TMEM218,
TMEM222, TMEM231, TMEM233, TMEM238, TMEM243, TMEM248, TMEM258, TMEM38A, TMEM43, TMEM44, TMEM52, TMEM53, TMEM59, TMEM60, TMEM63B, TMEM64, TMEM65, TMEM68, TMEM69, TMEM70, TMEM9, TMPO, TMPPE, TMSB10, TMX2,
TMX2-CTNND1, TNFAIP1, TNFAIP3, TNK2, TNPO3, TNRC18, TNS2-AS1, TNXB, TOE1, TOGARAM1, TOMM40, TOMM40L, TOMM6, TOMM7, TOP3B, TOR1A, TOR2A, TOR4A, TP53, TP53RK, TPCN1, TPI1P2, TPM3, TPM4, TPR,
TPRN, TPX2, TRA2B, TRAF4, TRAF6, TRAF7, TRAFD1, TRAIP, TRAJ30, TRAM2-AS1, TRAPPC3, TRAPPC6A, TRG-AS1, TRGV5, TRGV7, TRIAP1, TRIB1, TRIM17, TRIM35, TRIM36, TRIM37, TRIM52, TRIP10, TRMT112, TRMT1L,
TRMT2A, TRMT44, TRMT61B, TRNAU1AP, TRNT1, TRPC4, TRUB2, TSC2, TSC22D4, TSFM, TSLIG1, TSN, TSNAX, TSNAX-DISC1, TSNAX-DT, TSPAN10, TSPAN14, TSPOAP1, TSPOAP1-AS1, TSSC4, TTC1, TTC3, TTC33, TTC4, TTC5,
TTC7A, TTC9C, TTLL11, TTLL5, TTYH3, TUBA1B, TUBA4A, TUBB4B, TUBGCP5, TUFM, TUSC2, TVP23B, TXNIP, TXNRD1, TYW1, U2AF1L4, U2AF2, U2SURP, U2SURP-AS1, UAP1, UBA1, UBC, UBE2B, UBE2D2, UBE2D4,
UBE2E3, UBE2F, UBE2F-SCLY, UBE2O, UBE2Q2, UBE2S, UBE2V1P4, UBE4B, UBFD1, UBP1, UBQLN4, UBR1, UBR2, UBR3, UBR4, UBR5, UBR7, UBTF, UBXN10, UBXN2A, UCHL5, UCKL1, UCP2, UEVLD, UFD1,
UFM1, UGGT2, UHMK1, UNC13D, UNC93B1, UNK, UPP2, UQCC1, UQCC4, UQCC6, URGCP, UROD, USP1, USP15, USP2, USP20, USP3, USP33, USP35, USP54, USP6NL, USP8, UTP11, UTP3, UTP6,
UTRN, UXS1, UXT, VAC14, VAMP4, VAMP7, VARS2, VCF1, VCL, VCPIP1, VDAC1P13, VDAC2, VEGFA, VGF, VILL, VIRMA, VIRMA-DT, VMAC, VPS11, VPS13D, VPS18, VPS26C, VPS28, VPS29, VPS33A,
VPS36, VPS37D, VPS39, VPS45, VPS4A, VPS50, VPS51, VRK1, VRK3, VSIR, VTA1, VTRNA1-2, VTRNA1-3, VWA7, WASF1, WASF2, WBP2, WDPCP, WDR18, WDR19, WDR24, WDR33, WDR43, WDR45, WDR46,
WDR53, WDR55, WDR70, WDR73, WDTC1, WEE1, WEE2-AS1, WHR1, WIZ, WNT2B, WRAP53, WWOX, WWP1, XKR9, XNDC1N, XPC, XPO5, XPO6, XPR1, YDJC, YJU2, YKT6, YPEL5, Y_RNA, ZBTB17,
ZBTB18, ZBTB25, ZBTB35, ZBTB38, ZBTB39, ZBTB40, ZBTB41, ZBTB45, ZBTB47, ZC2HC1C, ZC3H10, ZC3H13, ZC3H18, ZC3H6, ZC3H7A, ZCCHC17, ZCCHC4, ZCCHC8, ZDHHC12, ZDHHC14, ZDHHC3, ZDHHC5, ZDHHC7, ZDHHC8, ZEB2,
ZFAND3, ZFAND3-DT, ZFAND6, ZFC3H1, ZFHX3-AS1, ZFP36L2, ZFP62, ZFPL1, ZFYVE19, ZFYVE26, ZKSCAN2, ZMIZ1, ZMIZ1-AS1, ZMPSTE24, ZNF100, ZNF106, ZNF107, ZNF140, ZNF143, ZNF143-AS1, ZNF148, ZNF160, ZNF169, ZNF174, ZNF195,
ZNF25, ZNF25-DT, ZNF26, ZNF263, ZNF273, ZNF277, ZNF280D, ZNF286A, ZNF3, ZNF318, ZNF331, ZNF335, ZNF37BP, ZNF385A, ZNF398, ZNF415P1, ZNF425, ZNF430, ZNF432, ZNF443, ZNF444, ZNF446, ZNF451, ZNF473, ZNF487,
ZNF488, ZNF490, ZNF497, ZNF510, ZNF524, ZNF554, ZNF573, ZNF576, ZNF584, ZNF593, ZNF609, ZNF611, ZNF613, ZNF619, ZNF623, ZNF627, ZNF639, ZNF646, ZNF668, ZNF669, ZNF672, ZNF678, ZNF684, ZNF7, ZNF74,
ZNF76, ZNF767P, ZNF768, ZNF77, ZNF775, ZNF789, ZNF791, ZNF821, ZNF837, ZNF849P, ZNHIT2, ZNHIT3, ZNHIT6, ZNRD2, ZNRF2, ZRANB2, ZRANB2-DT, ZSCAN20, ZSCAN25, ZSCAN31, ZSCAN32, ZSWIM6, ZSWIM8, ZW10, ZZZ3
